multiple chemical sensitivity
Rattus norvegicus, Alliance of Genome Resources disease annotations

A syndrome that is an adverse physical reaction to low levels of many common chemicals.

Identifier: DOID:4661
Synonyms: 20th century disease; chemical AIDS; idiopathic environmental illness; idiopathic environmental intolerance; multiple chemical sensitivities; multiple chemical sensitivity syndrome
Parent terms: is a syndrome; is a Environmental Illness
Evidence codes: IEA electronic annotation

Associated genes (4):
- Cyp2c24 (cytochrome P450, family 2, subfamily c, polypeptide 24): implicated via orthology, IEA based on CYP2C19 (Hsa)
- Cyp2c55 (cytochrome P450, family 2, subfamily c, polypeptide 55): implicated via orthology, IEA based on CYP2C19 (Hsa)
- Cyp2c6 (cytochrome P450, family 2, subfamily C, polypeptide 6): implicated via orthology, IEA based on CYP2C19 (Hsa)
- Cyp2c66 (cytochrome P450, family 2, subfamily c, polypeptide 66): implicated via orthology, IEA based on CYP2C19 (Hsa)
